GPI (Homo sapiens): relations recorded in curated interaction databases

GPI interacts with AAR2 (BioGRID) [PMID 28515276]; ABAT (BioGRID) [PMID 26344197]; ACO2 (BioGRID) [PMID 27684187, 31536960]; ADA (BioGRID) [PMID 31536960]; ADCK2 (BioGRID) [PMID 27499296]; ADH5 (BioGRID) [PMID 35831314]; ADPRS (BioGRID) [PMID 31536960]; AGR2 (BioGRID) [PMID 30575818, 31436131]; AKR1A1 (BioGRID) [PMID 26344197]; ALDH4A1 (BioGRID) [PMID 26344197]; ALDH6A1 (BioGRID) [PMID 35831314]; ALDH7A1 (BioGRID) [PMID 35831314]; AMFR (BioGRID/HPRD) [PMID 16563432, 24810856]; ANXA11 (BioGRID) [PMID 35831314]; ANXA5 (IntAct/BioGRID) [PMID 27173435]; ANXA7 (BioGRID) [PMID 26344197]; AR (BIND) [PMID 16137620]; ARCN1 (BioGRID) [PMID 31536960]; ARF5 (BioGRID) [PMID 35844135]; ARHGAP24 (BioGRID) [PMID 36168627]; ASB15 (BioGRID) [PMID 24337577]; ATF1 (BioGRID) [PMID 25192599]; ATF2 (BIND) [PMID 15546613]; ATP1A1 (BioGRID) [PMID 35681168]; AURKA (BioGRID) [PMID 32989298].
GPI interacts with BAG1 (BioGRID) [PMID 34428256]; BAG3 (BioGRID) [PMID 23824909]; BAP1 (BioGRID) [PMID 35446349]; BIRC3 (BioGRID) [PMID 30948266]; BLVRA (BIND) [PMID 16137620]; BMI1 (IntAct) [PMID 34316702]; BRCA1 (BioGRID) [PMID 26831064]; BRD3 (BioGRID) [PMID 30554943]; BRD4 (BioGRID) [PMID 32416067]; CAPZB (BioGRID) [PMID 35271311]; CARM1 (BIND) [PMID 16137620]; CCP110 (BioGRID) [PMID 22261722]; CDC6 (BIND) [PMID 16109380]; CDK2 (BioGRID) [PMID 21319273]; CFTR (IntAct/BioGRID) [PMID 26618866, 36012204]; CHMP4C (BioGRID) [PMID 31586073]; CLDN11 (BIND) [PMID 15924147]; CLEC4D (BioGRID) [PMID 34709727]; CLEC4E (BioGRID) [PMID 34709727]; CLIC1 (BioGRID) [PMID 31536960]; CMPK1 (BioGRID) [PMID 31536960]; CPNE3 (IntAct/BioGRID) [PMID 27173435]; CREBBP (BIND) [PMID 15829968]; CRNN (IntAct/BioGRID) [PMID 27173435]; CS (IntAct/BioGRID) [PMID 27173435].
GPI interacts with CSNK2A1 (HPRD) [PMID 11004567]; CTNNB1 (BIND) [PMID 15829968]; CTSL (BioGRID) [PMID 34709727]; CUL3 (BioGRID) [PMID 35563538]; CUL7 (BioGRID) [PMID 24711643]; DCAF6 (BioGRID) [PMID 36688959]; DCXR (BioGRID) [PMID 26344197]; DPP4 (BioGRID) [PMID 34709727]; DUSP7 (IntAct/BioGRID) [PMID 28330616]; E2F1 (IntAct) [PMID 34591642]; E2F4 (BIND) [PMID 11799067, 15525513, 15782160]; EFTUD2 (BioGRID) [PMID 28515276]; EIF5B (IntAct/BioGRID) [PMID 27173435]; EMC1 (BioGRID) [PMID 27342126]; EMC2 (BioGRID) [PMID 27342126]; ENO1 (BioGRID) [PMID 26344197]; ENO3 (BioGRID) [PMID 22939629]; EP300 (BIND) [PMID 16137620]; EPHA4 (IntAct/BioGRID) [PMID 35384245]; ESD (BioGRID) [PMID 26344197]; EYA2 (IntAct/BioGRID) [PMID 28330616]; EZH2 (BioGRID) [PMID 36517590]; FDX1 (BioGRID) [PMID 31536960]; FDX2 (BioGRID) [PMID 31536960]; FEN1 (BioGRID) [PMID 31536960].
GPI interacts with FH (BioGRID) [PMID 26344197]; FKBP1A (BioGRID) [PMID 35831314]; FOXA1 (BioGRID) [PMID 27926873]; FUS (BioGRID) [PMID 25192599]; GABARAPL2 (IntAct) [PMID 20562859]; GCSH (BioGRID) [PMID 31536960]; GLOD4 (BioGRID) [PMID 31536960]; GOT2 (BioGRID) [PMID 26344197, 35831314]; GSK3B (BioGRID) [PMID 30711629]; HADH (BioGRID) [PMID 35831314]; HAPSTR1 (BioGRID) [PMID 35776542]; HDAC6 (BioGRID) [PMID 35676659]; HDLBP (BioGRID) [PMID 36244648]; HMGA1 (BIND) [PMID 15924147]; HPRT1 (IntAct/BioGRID) [PMID 27173435]; HSPA1A (BioGRID) [PMID 32687490]; HSPA1B (BioGRID) [PMID 32687490]; HSPA7 (BioGRID) [PMID 32687490]; HSPA8 (BioGRID) [PMID 32687490]; HUWE1 (BioGRID) [PMID 25147182]; IDH2 (IntAct/BioGRID) [PMID 27173435]; IFITM1 (BioGRID) [PMID 34709727]; IFITM3 (BioGRID) [PMID 34709727]; IGFBP3 (HPRD) [PMID 15059907]; ISG15 (BioGRID) [PMID 16009940, 33024031].
GPI interacts with ITPR3 (BioGRID) [PMID 35271311]; JUN (BIND/IntAct) [PMID 15546613, 25609649]; KAT5 (BIND) [PMID 15829968]; LACTB2 (BioGRID) [PMID 26344197]; LINC01554 (BioGRID) [PMID 30809309]; LMTK3 (IntAct/BioGRID) [PMID 35384245]; LOXL2 (BioGRID) [PMID 31409639]; LYPLA2 (BioGRID) [PMID 35831314]; MAP1LC3B (IntAct) [PMID 20562859]; MAP2K2 (IntAct/BioGRID) [PMID 32707033]; MAPT (IntAct) [PMID 32812023, 35063084]; MBD3 (BIND) [PMID 14633992]; MCM5 (BIND) [PMID 16109380]; MECP2 (BIND) [PMID 14633992]; MED1 (BIND) [PMID 16137620]; MERTK (IntAct/BioGRID) [PMID 35384245]; MET (IntAct/BioGRID) [PMID 35384245]; MOB3C (BioGRID) [PMID 37536630]; MRPL12 (IntAct/BioGRID) [PMID 27173435]; MRPL45 (BioGRID) [PMID 26344197]; MT1X (BioGRID) [PMID 35831314]; MYC (BioGRID) [PMID 29467282]; MYLK4 (IntAct/BioGRID) [PMID 32707033]; NAA40 (BioGRID) [PMID 33916271]; NANS (IntAct/BioGRID) [PMID 27173435].
GPI interacts with NCOA1 (BIND) [PMID 16137620]; NCOA2 (BIND) [PMID 16137620]; NCOA3 (BIND) [PMID 16137620]; NDN (IntAct/BioGRID) [PMID 32529326]; NDUFAB1 (BioGRID) [PMID 31536960]; NEK7 (IntAct/BioGRID) [PMID 32707033]; NEURL4 (BioGRID) [PMID 22261722]; NGB (BioGRID) [PMID 31405213]; NIT2 (BioGRID) [PMID 35831314]; NQO1 (BioGRID) [PMID 35831314]; NTRK1 (BioGRID) [PMID 25921289]; OBSL1 (BioGRID) [PMID 24711643]; ORC1 (BIND) [PMID 16109380]; ORC2 (BIND) [PMID 15910003, 16109380]; ORC4 (BIND) [PMID 16109380]; PA2G4 (IntAct/BioGRID) [PMID 27173435]; PARK7 (BioGRID) [PMID 35831314]; PARP14 (BioGRID/HPRD) [PMID 17875708]; PCDH7 (BioGRID) [PMID 36762613]; PCNA (BioGRID) [PMID 20849852]; PDCD6IP (BioGRID) [PMID 22939629]; PDIA3 (IntAct/BioGRID) [PMID 27173435]; PEBP1 (BioGRID) [PMID 35831314]; PEF1 (BioGRID) [PMID 26344197]; PER2 (BioGRID) [PMID 35122331].
GPI interacts with PGLS (BioGRID) [PMID 31536960]; PGM1 (BioGRID) [PMID 26344197, 31536960]; PGM5 (BioGRID) [PMID 26344197]; PHOSPHO1 (IntAct/BioGRID) [PMID 28330616]; PINK1 (BioGRID) [PMID 31300519]; PLEKHA4 (BioGRID) [PMID 31091453]; PLS3 (IntAct/BioGRID) [PMID 27173435]; PMM2 (BioGRID) [PMID 35831314]; POLR2A (BIND) [PMID 15899964]; PPA1 (IntAct/BioGRID) [PMID 27173435]; PPM1D (IntAct/BioGRID) [PMID 28330616]; PPME1 (BioGRID) [PMID 26499835]; PPTC7 (IntAct/BioGRID) [PMID 28330616]; PRDX6 (BioGRID) [PMID 26344197, 31536960]; PRKCZ (IntAct/BioGRID) [PMID 32707033]; PRKN (BioGRID) [PMID 32929329, 35256949, 35509820]; PSMD1 (BioGRID) [PMID 35271311]; PTGR1 (BioGRID) [PMID 35831314]; RAB10 (BioGRID) [PMID 26344197]; RAF1 (BioGRID) [PMID 36244648]; RBL2 (BIND) [PMID 15525513]; RBM39 (BioGRID) [PMID 28302793]; RFK (BioGRID) [PMID 35831314]; RIDA (BioGRID) [PMID 35831314]; RIPK4 (IntAct/BioGRID) [PMID 32707033].
GPI interacts with RNF4 (BioGRID) [PMID 29180619]; RPTOR (BioGRID) [PMID 25940091]; RUVBL1 (BIND) [PMID 15829968]; SDHB (BioGRID) [PMID 26344197]; SEC14L2 (BioGRID) [PMID 35831314]; SELENBP1 (BioGRID) [PMID 35831314]; SERPINB13 (BIND) [PMID 15829968]; SMARCB1 (IntAct) [PMID 30108113]; SND1 (IntAct/BioGRID) [PMID 27173435]; SNRPB2 (IntAct/BioGRID) [PMID 27173435]; SOCS2 (BioGRID) [PMID 28883622]; SOD1 (BioGRID) [PMID 31536960]; SORD (BioGRID) [PMID 26344197]; SOX2 (BioGRID) [PMID 34732716]; SP1 (BIND) [PMID 15838506]; SPG11 (IntAct); SPICE1 (IntAct/BioGRID) [PMID 26638075]; SPRYD4 (BioGRID) [PMID 27499296]; TAF1 (BIND) [PMID 15899964, 15988478]; TAMM41 (BioGRID) [PMID 27499296]; TBP (BIND) [PMID 16137620]; TEK (IntAct/BioGRID) [PMID 35384245]; TES (BioGRID) [PMID 28378594]; TFCP2 (BioGRID) [PMID 31501420]; TKT (BioGRID) [PMID 26344197].
GPI interacts with TMEM256 (BioGRID) [PMID 22939629]; TMPRSS2 (BioGRID) [PMID 34709727]; TMPRSS4 (BioGRID) [PMID 34709727]; TNIP2 (BioGRID) [PMID 27609421]; TOP3B (BioGRID) [PMID 34709727]; TP53 (BIND) [PMID 16009130]; TP73 (BIND) [PMID 15893728]; TPI1 (BioGRID) [PMID 22939629, 26344197]; TRAF3 (BioGRID) [PMID 34745083]; TRAP1 (IntAct/BioGRID) [PMID 27173435]; TRIM33 (BioGRID) [PMID 36261009]; TRIM67 (BioGRID) [PMID 36215168]; TST (BioGRID) [PMID 35831314]; U2AF2 (BioGRID) [PMID 26641092]; UBE2M (BioGRID) [PMID 28581483]; UBE2N (IntAct/BioGRID) [PMID 27173435]; VIRMA (BioGRID) [PMID 29507755]; WDR1 (BioGRID) [PMID 26344197]; WDR5 (BioGRID) [PMID 33022573]; XRCC5 (BIND) [PMID 15910003]; YAP1 (BioGRID) [PMID 31501420]; ZFP36L2 (BioGRID) [PMID 29449217]; ZNF207 (IntAct/BioGRID) [PMID 27173435].